Organism: Rattus norvegicus
Source: Enrichr library MoTrPAC 2023
Set type: genes responding to endurance training in rat tissues
Resource: https://motrpac-data.org/

Up-regulated or higher (6):
- Zbtb33 (zinc finger and BTB domain containing 33)
- Lig1 (DNA ligase 1)
- Otop1 (otopetrin 1)
- AABR07046657.1
- AABR07027925.2
- AABR07044416.2

Down-regulated or lower (13):
Col15a1, Smarcb1, LOC103690173, Mast4, Wdr62, Zfp84, Pak2, Sbk1, Tuba1c, Krt6c, Cers1, AABR07006049.2, Dcun1d2

Gene set: T59-Kidney Male 2W
